Gene set: CLEC3B
Species: Homo sapiens
Database: Harmonizome dataset Pathway Commons Protein-Protein Interactions
Description: C-type lectin domain family 3, member B.  (NCBI Entrez Gene Database, 7123)
Link: http://www.ncbi.nlm.nih.gov/gene/7123
Set type: interacting protein
Association: protein-protein associations from low-throughput or high-throughput protein-protein interaction data
Measurement: association by data aggregation

Genes (17):
- TK1 (thymidine kinase 1)
- APP (amyloid beta precursor protein)
- HGF (hepatocyte growth factor)
- OSTF1 (osteoclast stimulating factor 1)
- RPS6KA6 (ribosomal protein S6 kinase A6)
- PLG (plasminogen)
- OTUD4 (OTU deubiquitinase 4)
- THRAP3 (thyroid hormone receptor associated protein 3)
- FGF13 (fibroblast growth factor 13)
- CDKN1A (cyclin dependent kinase inhibitor 1A)
- GSK3B (glycogen synthase kinase 3 beta)
- PLAT (plasminogen activator, tissue type)
- GADD45A (growth arrest and DNA damage inducible alpha)
- ANXA7 (annexin A7)
- RPS6KB1 (ribosomal protein S6 kinase B1)
- SH3GL2 (SH3 domain containing GRB2 like 2, endophilin A1)
- KRT18 (keratin 18)
